Beta cell:Pancreas
Homo sapiens, Enrichr library CellMarker Augmented 2021

Set type: marker genes of a cell type
Resource: http://biocc.hrbmu.edu.cn/CellMarker/

Genes (23):
MZB1, PDX1, CDKN1C, SLC2A2, PFKFB2, DLK1, BMP5, FXYD2, INS, TSPAN7, PIR, SMAD9, IAPP, SIX3, PTGDR2, TFCP2L1, NPTX2, SYT13, HEPACAM2, CD99, NKX6-1, SIX2, TGFBR3
